Organism: Mus musculus
Source: Alliance of Genome Resources curated wild-type expression
Aspect: anatomical structure

Genes expressed here (1):
- Erbb4 (erb-b2 receptor tyrosine kinase 4): (TS20, immunohistochemistry) PMID:9563567

Structure: latero-nasal process epithelium
Identifier: EMAPA:17610
Parent terms: is a nasal process epithelium; part of latero-nasal process
